centronuclear myopathy 2
Mus musculus, Alliance of Genome Resources disease annotations

An autosomal recessive centronuclear myopathy that has material basis in homozygous or compound heterozygous mutation in BIN1 on 2q14.3.

Identifier: DOID:0111220
Synonyms: autosomal recessive centronuclear myopathy 2; BIN1-RELATED CONDITION; CNM2
Parent terms: is a autosomal recessive centronuclear myopathy; is a congenital structural myopathy
Evidence codes: IEA electronic annotation

Associated genes (3):
- Amph (amphiphysin): implicated via orthology, IEA based on Amph (Dme)
- Bin1 (bridging integrator 1): implicated via orthology, IEA based on Amph (Dme), BIN1 (Hsa), bin1b (Dre)
- Bin2 (bridging integrator 2): implicated via orthology, IEA based on Amph (Dme)
